Organism: Homo sapiens
Source: Enrichr library PFOCR Pathways 2023
Set type: genes read from a pathway figure of a published paper
Resource: https://pfocr.wikipathways.org/

Genes (15):
APC, BAMBI, CER1, MMP2, MMP9, MYC, PDCD4, SOST, THBS1, TIMP3, TLR2, TLR4, TNF, VEGFA, WIF1

Gene set: PMC4461014 F5
Study: PMC4461014
